# Triphenyltin hydroxide CTD 00000355

Organism: Homo sapiens
Source: Enrichr library DSigDB
Set type: genes related to a drug: targets, kinase assay hits, perturbation signatures and literature links
Resource: http://tanlab.ucdenver.edu/DSigDB/DSigDBv1.0/

Genes (13):
- AR (androgen receptor)
- CGB3 (chorionic gonadotropin subunit beta 3)
- CYP19A1 (cytochrome P450 family 19 subfamily A member 1)
- ESR1 (estrogen receptor 1)
- HSD17B1 (hydroxysteroid 17-beta dehydrogenase 1)
- HSPB1 (heat shock protein family B (small) member 1)
- KAT2A (lysine acetyltransferase 2A)
- NR1H4 (nuclear receptor subfamily 1 group H member 4)
- PPARD (peroxisome proliferator activated receptor delta)
- RXRA (retinoid X receptor alpha)
- RXRB (retinoid X receptor beta)
- RXRG (retinoid X receptor gamma)
- VDR (vitamin D receptor)
